Organism: Homo sapiens
Source: Harmonizome dataset HPO Gene-Disease Associations
Set type: phenotype
Association: gene-phenotype associations by mapping disease genes to disease phenotypes
Measurement: association by data aggregation

Genes (47):
- A2ML1 (alpha-2-macroglobulin like 1)
- AKT1 (AKT serine/threonine kinase 1)
- ASXL1 (ASXL transcriptional regulator 1)
- BRAF (B-Raf proto-oncogene, serine/threonine kinase)
- CDH3 (cadherin 3)
- CHRNA7 (cholinergic receptor nicotinic alpha 7 subunit)
- COL3A1 (collagen type III alpha 1 chain)
- ERF (ETS2 repressor factor)
- FGF3 (fibroblast growth factor 3)
- FGFR2 (fibroblast growth factor receptor 2)
- FGFR3 (fibroblast growth factor receptor 3)
- FKBP10 (FKBP prolyl isomerase 10)
- GNAQ (G protein subunit alpha q)
- HPS1 (HPS1 biogenesis of lysosomal organelles complex 3 subunit 1)
- HRAS (HRas proto-oncogene, GTPase)
- KAT6B (lysine acetyltransferase 6B)
- KLLN (killin, p53 regulated DNA replication inhibitor)
- KRAS (KRas proto-oncogene, GTPase)
- KRT1 (keratin 1)
- KRT10 (keratin 10)
- LEMD3 (LEM domain containing 3)
- MPL (MPL proto-oncogene, thrombopoietin receptor)
- NRAS (NRAS proto-oncogene, GTPase)
- PDE4D (phosphodiesterase 4D)
- PIK3CA (phosphatidylinositol-4,5-bisphosphate 3-kinase catalytic subunit alpha)
- PRKAR1A (protein kinase cAMP-dependent type I regulatory subunit alpha)
- PTCH1 (patched 1)
- PTEN (phosphatase and tensin homolog)
- PTPN11 (protein tyrosine phosphatase non-receptor type 11)
- RAF1 (Raf-1 proto-oncogene, serine/threonine kinase)
- RBM28 (RNA binding motif protein 28)
- RBM8A (RNA binding motif protein 8A)
- RIT1 (Ras like without CAAX 1)
- ROR2 (ROR family WNT receptor 2)
- SDHB (succinate dehydrogenase complex iron sulfur subunit B)
- SDHC (succinate dehydrogenase complex subunit C)
- SDHD (succinate dehydrogenase complex subunit D)
- SMARCAL1 (SNF2 related chromatin remodeling annealing helicase 1)
- SOS1 (SOS Ras/Rac guanine nucleotide exchange factor 1)
- STK11 (serine/threonine kinase 11)
- TNFRSF11B (TNF receptor superfamily member 11b)
- TP63 (tumor protein p63)
- TRIM37 (tripartite motif containing 37)
- TSC1 (TSC complex subunit 1)
- TSC2 (TSC complex subunit 2)
- TYR (tyrosinase)
- WNT5A (Wnt family member 5A)

Set: nevus
Link: http://compbio.charite.de/hpoweb/showterm?id=HP:0003764
